Relations of Homo sapiens PEX16 in MSigDB transcription factor motif sets, through Pathway Commons

PEX16 has its expression controlled by CEBPA; ELF2; ELK1; FOXA1; HNF4A; MYB; NRF1; PITX2; PPARA; SP1; SREBF1.